Set: PMC6503873-aging-11-101904-s002.xlsx-CON Vs ECC O-Common Down-regulated
Species: Homo sapiens
Database: Enrichr library Rummagene signatures
Study: PMC6503873
Set type: gene sets mined from supplementary tables of open-access papers
Resource: https://rummagene.com/

Labelled down (115):
- ABR (ABR activator of RhoGEF and GTPase)
- ACHE (acetylcholinesterase (Yt blood group))
- ACVR2B (activin A receptor type 2B)
- AMER1 (APC membrane recruitment protein 1)
- ANGPT1 (angiopoietin 1)
- ANK1 (ankyrin 1)
- AQP4 (aquaporin 4)
- ARG2 (arginase 2)
- ARHGAP18 (Rho GTPase activating protein 18)
- ART1 (ADP-ribosyltransferase 1)
- ASB4 (ankyrin repeat and SOCS box containing 4)
- CA4 (carbonic anhydrase 4)
- CDNF (cerebral dopamine neurotrophic factor)
- CEBPB (CCAAT enhancer binding protein beta)
- CEP85 (centrosomal protein 85)
- CEP85L (centrosomal protein 85L)
- CHRNA10 (cholinergic receptor nicotinic alpha 10 subunit)
- CIART (circadian associated repressor of transcription)
- CNEP1R1 (CTD nuclear envelope phosphatase 1 regulatory subunit 1)
- CNST (consortin, connexin sorting protein)
- CPTP (ceramide-1-phosphate transfer protein)
- CTAGE1 (cutaneous T cell lymphoma-associated antigen 1)
- CTAGE15 (CTAGE family member 15)
- CTAGE4 (CTAGE family member 4)
- CTAGE6 (CTAGE family member 6)
- CTAGE8 (CTAGE family member 8)
- CTAGE9 (CTAGE family member 9)
- CTXN3 (cortexin 3)
- DBP (D-box binding PAR bZIP transcription factor)
- DENND1B (DENN domain containing 1B)
- DIXDC1 (DIX domain containing 1)
- DUSP7 (dual specificity phosphatase 7)
- EPHB1 (EPH receptor B1)
- EXTL1 (exostosin like glycosyltransferase 1)
- FAM78A (family with sequence similarity 78 member A)
- FKBP5 (FKBP prolyl isomerase 5)
- FOXO3 (forkhead box O3)
- GAB1 (GRB2 associated binding protein 1)
- GALM (galactose mutarotase)
- GNAL (G protein subunit alpha L)
- HLF (HLF transcription factor, PAR bZIP family member)
- IKZF2 (IKAROS family zinc finger 2)
- ING2 (inhibitor of growth family member 2)
- ITGB6 (integrin subunit beta 6)
- KCNA7 (potassium voltage-gated channel subfamily A member 7)
- KLF13 (KLF transcription factor 13)
- KLF15 (KLF transcription factor 15)
- KLF9 (KLF transcription factor 9)
- KLHL33 (kelch like family member 33)
- LDB1 (LIM domain binding 1)
- LGALSL (galectin like)
- LGR5 (leucine rich repeat containing G protein-coupled receptor 5)
- MAP6D1 (MAP6 domain containing 1)
- MIA2 (MIA SH3 domain ER export factor 2)
- MLEC (malectin)
- MOB3B (MOB kinase activator 3B)
- MPP7 (MAGUK p55 scaffold protein 7)
- MSTN (myostatin)
- MT1X (metallothionein 1X)
- MT2A (metallothionein 2A)
- MTRES1 (mitochondrial transcription rescue factor 1)
- MVB12B (multivesicular body subunit 12B)
- NFATC3 (nuclear factor of activated T cells 3)
- NFKBIA (NFKB inhibitor alpha)
- NPHP1 (nephrocystin 1)
- NR1D2 (nuclear receptor subfamily 1 group D member 2)
- NR3C2 (nuclear receptor subfamily 3 group C member 2)
- NREP (neuronal regeneration related protein)
- NUDT19 (nudix hydrolase 19)
- PAQR4 (progestin and adipoQ receptor family member 4)
- PDE4A (phosphodiesterase 4A)
- PDP1 (pyruvate dehydrogenase phosphatase catalytic subunit 1)
- PER1 (period circadian regulator 1)
- PER3 (period circadian regulator 3)
- PFKFB4 (6-phosphofructo-2-kinase/fructose-2,6-biphosphatase 4)
- PITX2 (paired like homeodomain 2)
- PITX3 (paired like homeodomain 3)
- PLCL2 (phospholipase C like 2)
- PLEKHF1 (pleckstrin homology and FYVE domain containing 1)
- PRKCQ (protein kinase C theta)
- PTER (phosphotriesterase related)
- RASL12 (RAS like family 12)
- RBL1 (RB transcriptional corepressor like 1)
- RBM38 (RNA binding motif protein 38)
- RCSD1 (RCSD domain containing 1)
- SBK1 (SH3 domain binding kinase 1)
- SESN1 (sestrin 1)
- SGPL1 (sphingosine-1-phosphate lyase 1)
- SIX1 (SIX homeobox 1)
- SKIL (SKI like proto-oncogene)
- SLC12A2 (solute carrier family 12 member 2)
- SLC25A25 (solute carrier family 25 member 25)
- SLC29A2 (solute carrier family 29 member 2)
- SLC38A3 (solute carrier family 38 member 3)
- SLC45A3 (solute carrier family 45 member 3)
- SOS1 (SOS Ras/Rac guanine nucleotide exchange factor 1)
- STON2 (stonin 2)
- TEF (TEF transcription factor, PAR bZIP family member)
- TENT5C (terminal nucleotidyltransferase 5C)
- TESK2 (testis associated actin remodelling kinase 2)
- TFEB (transcription factor EB)
- THNSL1 (threonine synthase like 1)
- THRA (thyroid hormone receptor alpha)
- TLE1 (TLE family member 1, transcriptional corepressor)
- TMEM131 (transmembrane protein 131)
- TMEM164 (transmembrane protein 164)
- TOB2 (transducer of ERBB2, 2)
- TOMM40L (translocase of outer mitochondrial membrane 40 like)
- TSC22D1 (TSC22 domain family member 1)
- TSC22D3 (TSC22 domain family member 3)
- USP46 (ubiquitin specific peptidase 46)
- VSIG10 (V-set and immunoglobulin domain containing 10)
- WBP1L (WW domain binding protein 1 like)
- WDR62 (WD repeat domain 62)
- ZMYND8 (zinc finger MYND-type containing 8)
